positive regulation of mitotic actomyosin contractile ring contraction
Candidozyma auris, Gene Ontology annotations

Any process that activates or increases the frequency, rate or extent of mitotic actomyosin contractile ring contraction.

Identifier: GO:1903473
Synonyms: positive regulation of contractile ring contraction involved in cell cycle cytokinesis involved in mitotic cell cycle; positive regulation of cytokinesis, actomyosin ring contraction involved in mitotic cell cycle; positive regulation of mitotic actomyosin contractile ring constriction; up regulation of contractile ring contraction involved in cell cycle cytokinesis involved in mitotic cell cycle; up regulation of cytokinesis, actomyosin ring contraction involved in mitotic cell cycle; up regulation of mitotic actomyosin contractile ring contraction
Parent terms: is a positive regulation of cytoskeleton organization; is a positive regulation of mitotic cytokinetic process; is a regulation of mitotic actomyosin contractile ring contraction
Regulates: positively regulates mitotic actomyosin contractile ring contraction
Aspect: biological process
Evidence codes: IEA electronic annotation

Genes annotated directly (3):
- B9J08_002829: acts upstream of or within, IEA
- CNA1: acts upstream of or within, IEA
- B9J08_001636: acts upstream of or within, IEA
